Set: Lafora disease
Species: Homo sapiens
Database: Enrichr library Rare Diseases GeneRIF ARCHS4 Predictions
Set type: genes associated with a disease
Resource: https://www.ncbi.nlm.nih.gov/gene/about-generif

Genes (200):
PLEKHM2, TMEM52, SMCO1, LRRC20, CASQ1, MYLK2, SMYD1, RAD23A, DUSP13B, POLDIP2, DNASE1L1, MYH2, MYOZ1, YIPF7, MYADML2, CYC1, PACSIN3, USP13, NFE2L1, SMPX, GOT1, SGCA, HSPB8, MYOM3, RP11-343C2.11,
HSPB6, ALDOA, ALPK3, KLHL38, RPL7P3, KLHL41, PTPA, CKM, LRRC2, SYNPO, PFKM, LDHD, PTP4A3, FXYD1, CENPB, FITM1, MYH1, LRRC14B, KLHL40, CLCN1, PRKACA, UCP3, LMOD2, AKT1S1, NEB,
CORO6, TNNC1, MFN2, SH3BGR, UNC45B, MYBPC2, LRRC39, TTN, AMPD1, TRIM54, TMOD4, SLC4A2, FBXO40, COX6A2, CAP2, CKMT2, MYF6, SCN4A, LMNA, SLN, ZBTB47, KLHL31, ATP2A2, ANKRD23, ACTN3,
PFKFB1, ENO3, MB, FYCO1, DUSP29, CLIC5, EEF1A2, HHATL, PPP1R3A, PHKA1, ACTN2, MACROD1, MYH7, TRDN, RTN2, MYBPC1, ANKRD2, PERM1, SHISA4, TNNT3, MYOZ3, PPDPFL, CA3, PEBP4, JPH1,
TMEM38A, FHL3, MAF1, MAP4, KBTBD12, TNNI2, PGM1, STBD1, HRC, SEMA6C, PDE4DIP, DVL1, SYPL2, OPTN, PLPP7, SMTNL1, IRAK1, SNTA1, MYOM2, SYNM, MYL3, ASB10, VGLL2, GOT2, POPDC3,
FLII, SPEG, MYL1, FHL1, SLC25A4, COQ8A, CACNG1, CTDNEP1, KIF1C, NRAP, TRIP10, CAND2, OBSCN, DCAF6, GYS1, SGCG, FBP2, GAMT, ART1, OGDH, KCNJ12, TNNC2, ACTA1, RYR1, SMTNL2,
SRL, BIN1, RP11-766F14.2, ABRA, PYGM, LDB3, RBM24, JPH2, CACNA1S, ACO2, PDLIM3, PRKAG3, ESRRA, NT5C1A, TPM2, PGAM2, RPL3L, ATP2A1, C10orf71, TXLNB, MYPN, PROB1, TCAP, CLUH, ADPRHL1,
CDK16, HJV, CLPTM1, XIRP2, CMYA5, DHRS7C, AC013461.1, STAC3, ADSS1, MYOT, RAB1B, KEAP1, CAVIN4, APOBEC2, STYXL2, ASB2, CSRP3, MYOM1, ADRM1, TNNT1, PPP1R3C, CALML6, TCEA3, WI2-1896O14.1, SVIL
